Tie signaling pathway (GO:0048014)
Mus musculus, miEAA, GO Annotations indirect mature

microRNAs (1):
- mmu-miR-15a-5p
